# fluphenazine enanthate

Organism: Homo sapiens
Source: DrugCentral

Targets (27):
- ADRA1A (adrenoceptor alpha 1A): pKi 8.19; gpcr
- ADRA1B (adrenoceptor alpha 1B): pKi 7.886; gpcr
- ADRA2A (adrenoceptor alpha 2A): pKi 6.503; gpcr
- ADRA2B (adrenoceptor alpha 2B): pKi 7.087; gpcr
- ADRA2C (adrenoceptor alpha 2C): pKi 7.539; gpcr
- CHRM1 (cholinergic receptor muscarinic 1): pKi 5.961; gpcr
- CHRM2 (cholinergic receptor muscarinic 2): pKi 5.145; gpcr
- CHRM3 (cholinergic receptor muscarinic 3): pKi 5.841; gpcr
- CHRM4 (cholinergic receptor muscarinic 4): pKi 5.274; gpcr
- CHRM5 (cholinergic receptor muscarinic 5): pKi 6.447; gpcr
- DRD1 (dopamine receptor D1): pKi 7.678; gpcr
- DRD2 (dopamine receptor D2): antagonist; mechanism of action; pKi 9.268; gpcr
- DRD3 (dopamine receptor D3): pKi 9.611; gpcr
- DRD4 (dopamine receptor D4): pKi 7.444; gpcr
- DRD5 (dopamine receptor D5): pKi 7.887; gpcr
- HRH1 (histamine receptor H1): pKi 7.68; gpcr
- HRH2 (histamine receptor H2): pKi 6.252; gpcr
- HTR1A (5-hydroxytryptamine receptor 1A): pKi 6.837; gpcr
- HTR1B (5-hydroxytryptamine receptor 1B): pKi 6.476; gpcr
- HTR1D (5-hydroxytryptamine receptor 1D): pKi 6.476; gpcr
- HTR1E (5-hydroxytryptamine receptor 1E): pKi 6.268; gpcr
- HTR2A (5-hydroxytryptamine receptor 2A): pKi 7.979; gpcr
- HTR2C (5-hydroxytryptamine receptor 2C): pKi 6.048; gpcr
- HTR5A (5-hydroxytryptamine receptor 5A): pKi 6.839; gpcr
- HTR6 (5-hydroxytryptamine receptor 6): pKi 7.42; gpcr
- HTR7 (5-hydroxytryptamine receptor 7): pKi 8.097; gpcr
- SLC6A4 (solute carrier family 6 member 4): pKi 5.225; transporter
